Gene set: PMC3051378__F5
Species: Homo sapiens
Database: Harmonizome dataset PFOCR Pathway Figure Associations 2024
Description: Resulting endoplasmic reticulum (ER) stress and unfolded protein response (UPR) gene network from a modelling approach using the set of differentially regulated genes common to all pancreatic cancer cell lines after nemorosone treatment (Pathway Figure Optical Character Recognition, )
Study: PMC3051378
Link: https://pfocr.wikipathways.org/figures/PMC3051378__F5.html
Set type: pathway
Association: protein-pathway associations extracted from figures in published literature
Measurement: association by literature curation

Genes (17):
ASNS ATF6 BAK1 BCL2L11 BTG2 CASP3 CCND1 CDK4 CDKN1B EGR1 FOSL1 GPX2 GSTP1 HMOX1 HSPA5 JUN MCL1
